Organism: Homo sapiens
Source: GenCC gene-disease validity submissions

Genes (1):
- METTL23 (methyltransferase 23, arginine): moderate (autosomal recessive, Ambry Genetics); strong (autosomal recessive, Labcorp Genetics (formerly Invitae)) PMID:24501276 PMID:24626631; definitive (autosomal recessive, G2P) PMID:24501276 PMID:24626631; strong (autosomal recessive, PanelApp Australia) PMID:24501276 PMID:24626631

Disease: intellectual developmental disorder, autosomal recessive 44
Identifier: MONDO:0014409
